MRPS22 (Homo sapiens): relations recorded in curated interaction databases

MRPS22 interacts with AARS2 (BioGRID) [PMID 34079125]; ACAD9 (BioGRID) [PMID 32877691]; AGO1 (IntAct) [PMID 17932509]; AGO2 (IntAct) [PMID 17932509]; AIFM1 (IntAct/BioGRID) [PMID 29568061]; ALYREF (IntAct/BioGRID) [PMID 30833792]; ANLN (BioGRID) [PMID 31586073]; APEX1 (BioGRID) [PMID 28986522]; ATAD3A (IntAct) [PMID 22453275]; ATAD3B (IntAct) [PMID 22453275]; ATG16L1 (BioGRID) [PMID 30196744]; AUH (BioGRID) [PMID 32877691]; AURKA (BioGRID) [PMID 23443559]; AURKAIP1 (IntAct/BioGRID) [PMID 29568061, 32737313, 33961781]; AXL (IntAct/BioGRID) [PMID 35384245]; B2M (IntAct) [PMID 28169297]; BAP1 (BioGRID) [PMID 35446349]; BARD1 (BioGRID) [PMID 22990118]; BMI1 (IntAct) [PMID 34316702]; BRD4 (BioGRID) [PMID 30554943]; BTK (IntAct/BioGRID) [PMID 25814554]; BTRC (BioGRID) [PMID 25900982]; BYSL (BioGRID) [PMID 35271311]; C1QBP (BioGRID) [PMID 22904065, 32877691]; C8orf82 (BioGRID) [PMID 32877691].
MRPS22 interacts with CAND1 (IntAct/BioGRID) [PMID 21145461]; CAPZB (BioGRID) [PMID 35271311]; CCDC90B (BioGRID) [PMID 32877691]; CCNF (BioGRID) [PMID 33729478]; CELF1 (BioGRID) [PMID 29395067]; CEP250 (BioGRID) [PMID 23443559]; CFTR (IntAct) [PMID 36012204]; CGAS (BioGRID) [PMID 30471916]; CHCHD1 (IntAct/BioGRID) [PMID 32737313, 32877691]; CLPB (BioGRID) [PMID 32877691]; CLPP (BioGRID) [PMID 32628020]; COPS5 (IntAct/BioGRID) [PMID 21145461]; COX15 (BioGRID) [PMID 32877691]; COX4I1 (BioGRID) [PMID 34079125]; COX8A (BioGRID) [PMID 34079125]; CRYZ (BioGRID) [PMID 32877691]; CS (BioGRID) [PMID 32877691, 34079125]; CTCF (IntAct/BioGRID) [PMID 34591612, 35271311]; CUL1 (IntAct/BioGRID) [PMID 21145461]; CUL3 (IntAct/BioGRID) [PMID 21145461, 35563538]; DAP3 (IntAct/BioGRID) [PMID 26344197, 32737313]; DDRGK1 (BioGRID) [PMID 32807901]; DDX28 (BioGRID) [PMID 32877691]; DHX30 (BioGRID) [PMID 32877691]; DLD (IntAct/BioGRID) [PMID 29128334].
MRPS22 interacts with DNAJA3 (BioGRID) [PMID 33957083]; DNAJC15 (BioGRID) [PMID 33957083]; DNAJC19 (BioGRID) [PMID 33957083]; DNAJC28 (BioGRID) [PMID 33957083]; DNAJC30 (BioGRID) [PMID 33957083]; DNAJC4 (BioGRID) [PMID 33957083]; DOT1L (BioGRID) [PMID 35850772]; DPF2 (BioGRID) [PMID 28533407]; DUSP14 (BioGRID) [PMID 28675297]; E4F1 (IntAct/BioGRID) [PMID 28514442, 33961781]; ECT2 (BioGRID) [PMID 31586073]; EFTUD2 (BioGRID) [PMID 28515276]; ELAVL1 (BioGRID) [PMID 29395067]; ENG (IntAct/BioGRID) [PMID 31540324]; ERAL1 (BioGRID) [PMID 33961781]; ERBB3 (IntAct/BioGRID) [PMID 24189400, 35384245]; ERCC6 (BioGRID) [PMID 31722399]; ESR1 (IntAct/BioGRID) [PMID 21182203, 31527615]; ESR2 (IntAct/BioGRID) [PMID 21182203, 29509190]; EXD2 (BioGRID) [PMID 32877691]; FASTKD2 (BioGRID) [PMID 32877691]; FASTKD3 (IntAct/BioGRID) [PMID 20869947, 32877691]; FASTKD5 (BioGRID) [PMID 32877691]; FBL (IntAct/BioGRID) [PMID 29568061]; FBXW11 (BioGRID) [PMID 25900982].
MRPS22 interacts with FGFR3 (IntAct/BioGRID) [PMID 35384245]; FGGY (IntAct/BioGRID) [PMID 30021884]; FHIP1B (IntAct) [PMID 34882091]; FHIP2B (IntAct) [PMID 34882091]; FUS (IntAct) [PMID 27460707]; FZR1 (BioGRID) [PMID 33306668]; GADD45GIP1 (IntAct) [PMID 32737313]; GATD3 (BioGRID) [PMID 32877691]; GBA2 (IntAct/BioGRID) [PMID 26496610]; GFM1 (IntAct/BioGRID) [PMID 32737313, 32877691]; GFM2 (BioGRID) [PMID 32877691]; GLI4 (BioGRID) [PMID 33961781]; GRSF1 (BioGRID) [PMID 23473034, 29395067, 32877691]; H3C1 (IntAct/BioGRID) [PMID 29568061]; H3C10 (IntAct/BioGRID) [PMID 29568061]; H3C11 (IntAct/BioGRID) [PMID 29568061]; H3C12 (IntAct/BioGRID) [PMID 29568061]; H3C2 (IntAct/BioGRID) [PMID 29568061]; H3C3 (IntAct/BioGRID) [PMID 29568061]; H3C4 (IntAct/BioGRID) [PMID 29568061]; H3C6 (IntAct/BioGRID) [PMID 29568061]; H3C7 (IntAct/BioGRID) [PMID 29568061]; H3C8 (IntAct/BioGRID) [PMID 29568061]; HADHB (BioGRID) [PMID 35831314]; HAUS2 (BioGRID) [PMID 23443559].
MRPS22 interacts with HDGF (BioGRID) [PMID 21907836]; HEXIM1 (BioGRID) [PMID 29845934]; HINT2 (BioGRID) [PMID 32877691]; HMGB1 (IntAct/BioGRID) [PMID 29721183]; HNRNPA1 (BioGRID) [PMID 25324306, 26186194]; HNRNPU (BioGRID) [PMID 33961781]; HSCB (BioGRID) [PMID 33957083]; HSPA8 (BioGRID) [PMID 32687490]; HSPD1 (IntAct/BioGRID) [PMID 29568061]; HTRA4 (IntAct/BioGRID) [PMID 31470122]; IGF2BP1 (BioGRID) [PMID 29395067, 35271311]; IGF2BP2 (BioGRID) [PMID 29395067]; IMMP2L (IntAct/BioGRID) [PMID 31617661]; ITFG1 (BioGRID) [PMID 25437307]; JUN (IntAct) [PMID 25609649]; KBTBD4 (BioGRID) [PMID 33417871]; KIF23 (BioGRID) [PMID 31586073]; KLF12 (IntAct/BioGRID) [PMID 35140242]; KLF15 (IntAct/BioGRID) [PMID 35140242]; KLF16 (IntAct/BioGRID) [PMID 35140242]; KLF4 (IntAct/BioGRID) [PMID 35140242]; L1TD1 (IntAct) [PMID 25702638]; LARP7 (BioGRID) [PMID 26725010, 29845934]; LIN28A (IntAct) [PMID 34816099]; LONP1 (BioGRID) [PMID 32877691].
MRPS22 interacts with LRPPRC (BioGRID) [PMID 32877691]; LRRK2 (IntAct) [PMID 31046837]; LSM14A (BioGRID) [PMID 35271311]; LUC7L (BioGRID) [PMID 26186194]; MAFB (BioGRID) [PMID 31822558]; MALAT1 (BioGRID) [PMID 28973437]; MAP1LC3A (IntAct) [PMID 20562859]; MAST1 (IntAct/BioGRID) [PMID 32707033]; MCAT (BioGRID) [PMID 33961781]; MCU (BioGRID) [PMID 32877691]; MCUB (BioGRID) [PMID 32877691]; MCUR1 (BioGRID) [PMID 32877691]; MDH2 (BioGRID) [PMID 32877691]; MEN1 (BioGRID) [PMID 35850772]; MEPCE (BioGRID) [PMID 29845934]; MERTK (IntAct/BioGRID) [PMID 35384245]; METTL14 (BioGRID) [PMID 36597993]; METTL15 (BioGRID) [PMID 32877691]; METTL17 (BioGRID) [PMID 32877691]; MEX3B (BioGRID) [PMID 29395067]; MGST3 (IntAct) [PMID 29568061]; MKI67 (IntAct/BioGRID) [PMID 26949251]; MOSPD2 (IntAct) [PMID 29858488]; MRM1 (BioGRID) [PMID 29568061]; MRPL10 (IntAct) [PMID 32737313].
MRPS22 interacts with MRPL11 (IntAct/BioGRID) [PMID 32737313, 32877691]; MRPL12 (IntAct) [PMID 32737313]; MRPL13 (IntAct) [PMID 32737313]; MRPL14 (IntAct) [PMID 32737313]; MRPL15 (IntAct) [PMID 32737313]; MRPL16 (IntAct) [PMID 32737313]; MRPL17 (IntAct) [PMID 32737313]; MRPL19 (IntAct) [PMID 32737313]; MRPL2 (IntAct/BioGRID) [PMID 32737313, 33961781]; MRPL20 (IntAct) [PMID 32737313]; MRPL21 (IntAct) [PMID 32737313]; MRPL23 (IntAct) [PMID 32737313]; MRPL24 (IntAct) [PMID 32737313]; MRPL27 (IntAct) [PMID 32737313]; MRPL28 (IntAct) [PMID 32737313]; MRPL3 (IntAct) [PMID 32737313]; MRPL30 (IntAct) [PMID 32737313]; MRPL32 (IntAct) [PMID 32737313]; MRPL33 (IntAct) [PMID 32737313]; MRPL34 (IntAct) [PMID 32737313]; MRPL35 (IntAct) [PMID 32737313]; MRPL36 (IntAct) [PMID 32737313]; MRPL37 (IntAct) [PMID 32737313]; MRPL38 (IntAct) [PMID 32737313]; MRPL39 (IntAct) [PMID 32737313].
MRPS22 interacts with MRPL4 (IntAct) [PMID 32737313]; MRPL40 (IntAct) [PMID 32737313]; MRPL41 (IntAct) [PMID 32737313]; MRPL42 (IntAct) [PMID 32737313]; MRPL43 (IntAct) [PMID 32737313]; MRPL44 (IntAct) [PMID 32737313]; MRPL45 (IntAct) [PMID 32737313]; MRPL46 (IntAct) [PMID 32737313]; MRPL47 (IntAct) [PMID 32737313]; MRPL48 (IntAct) [PMID 32737313]; MRPL49 (IntAct) [PMID 32737313]; MRPL50 (IntAct) [PMID 32737313]; MRPL51 (IntAct) [PMID 32737313]; MRPL53 (IntAct) [PMID 32737313]; MRPL54 (IntAct) [PMID 32737313]; MRPL55 (IntAct) [PMID 32737313]; MRPL57 (IntAct) [PMID 32737313]; MRPL58 (IntAct/BioGRID) [PMID 20186120, 32737313, 32877691]; MRPL9 (IntAct) [PMID 32737313]; MRPS10 (IntAct) [PMID 32737313]; MRPS11 (IntAct/BioGRID) [PMID 26186194, 32737313, 33961781]; MRPS12 (IntAct/BioGRID) [PMID 32737313, 32877691]; MRPS14 (IntAct) [PMID 32737313]; MRPS15 (IntAct/BioGRID) [PMID 28514442, 32737313, 33961781]; MRPS16 (IntAct) [PMID 32737313].
MRPS22 interacts with MRPS17 (IntAct/BioGRID) [PMID 32737313, 33961781]; MRPS18A (IntAct) [PMID 32737313]; MRPS18B (IntAct/BioGRID) [PMID 22939629, 26344197, 30021884, 32737313, 33961781, 35831314]; MRPS18C (IntAct/BioGRID) [PMID 32737313, 33961781]; MRPS2 (IntAct/BioGRID) [PMID 26344197, 32737313, 33961781, 35831314]; MRPS21 (IntAct) [PMID 32737313]; MRPS23 (IntAct/BioGRID) [PMID 26344197, 32737313, 33961781]; MRPS24 (IntAct) [PMID 32737313]; MRPS25 (IntAct/BioGRID) [PMID 22939629, 32737313, 33961781]; MRPS26 (IntAct/BioGRID) [PMID 22939629, 26344197, 32737313, 32877691, 33961781]; MRPS27 (IntAct/BioGRID) [PMID 26344197, 28514442, 32737313, 33961781]; MRPS28 (IntAct/BioGRID) [PMID 26344197, 32737313]; MRPS30 (IntAct) [PMID 32737313]; MRPS31 (IntAct/BioGRID) [PMID 24981860, 26186194, 32737313, 33961781]; MRPS33 (IntAct) [PMID 32737313]; MRPS34 (IntAct/BioGRID) [PMID 24981860, 28514442, 32737313, 33961781]; MRPS35 (IntAct/BioGRID) [PMID 22939629, 26344197, 32737313]; MRPS5 (IntAct/BioGRID) [PMID 26186194, 32737313]; MRPS6 (IntAct/BioGRID) [PMID 32737313, 33961781]; MRPS7 (IntAct) [PMID 32737313]; MRPS9 (IntAct/BioGRID) [PMID 26344197, 32737313, 33961781]; MRRF (BioGRID) [PMID 32877691]; MTERF3 (BioGRID) [PMID 32877691]; MTFMT (BioGRID) [PMID 32877691]; MTG1 (BioGRID) [PMID 32877691].
MRPS22 interacts with MTG2 (BioGRID) [PMID 32877691]; MTIF2 (BioGRID) [PMID 32877691]; MTIF3 (BioGRID) [PMID 32877691]; MTNAP1 (BioGRID) [PMID 32877691]; MTRES1 (BioGRID) [PMID 32877691]; MTRF1 (BioGRID) [PMID 32877691]; MTRF1L (BioGRID) [PMID 32877691]; MTRFR (BioGRID) [PMID 32877691]; MYC (IntAct/BioGRID) [PMID 17314511, 35013218]; MYCN (BioGRID) [PMID 35013218]; NFKBIL1 (IntAct/BioGRID) [PMID 17353931]; NGRN (BioGRID) [PMID 32877691]; NINL (BioGRID) [PMID 26485645]; NOP53 (IntAct/BioGRID) [PMID 28514442]; NPM1 (IntAct/BioGRID) [PMID 26496610, 35271311]; NR2C2 (BioGRID) [PMID 30463901]; NTRK1 (BioGRID) [PMID 25921289]; OTC (BioGRID) [PMID 32877691]; PADI4 (IntAct/BioGRID) [PMID 24981860]; PCBP1 (BioGRID) [PMID 27684187]; PDHA1 (BioGRID) [PMID 34079125]; PDK1 (IntAct/BioGRID) [PMID 29568061]; PFKP (BioGRID) [PMID 35831314]; PHB1 (BioGRID) [PMID 27025967]; PLEKHA4 (BioGRID) [PMID 31091453].
MRPS22 interacts with PMPCA (BioGRID) [PMID 32877691]; PMPCB (BioGRID) [PMID 32877691]; POU5F1 (BioGRID) [PMID 26687479]; PRKCI (IntAct/BioGRID) [PMID 31980649]; PRKD1 (IntAct/BioGRID) [PMID 31980649]; PRKN (BioGRID) [PMID 24244333, 35256949]; PRRC2A (BioGRID) [PMID 29395067]; PSKH1 (IntAct/BioGRID) [PMID 32707033]; PSME3IP1 (BioGRID) [PMID 26344197]; PTCD3 (IntAct/BioGRID) [PMID 26344197, 32737313]; PTEN (BioGRID) [PMID 31685992]; PTPN3 (BioGRID) [PMID 28675297]; PTPRR (IntAct/BioGRID) [PMID 31980649]; PYHIN1 (BioGRID) [PMID 28077445]; QARS1 (BioGRID) [PMID 22939629]; RARA (BioGRID) [PMID 26496610, 35271311]; RBM39 (BioGRID) [PMID 28302793, 35271311]; RC3H1 (BioGRID) [PMID 30209976]; RC3H2 (BioGRID) [PMID 30209976]; RCHY1 (BioGRID) [PMID 34091597]; RECQL4 (BioGRID) [PMID 29229926]; RHOG (BioGRID) [PMID 31871319]; RMND1 (BioGRID) [PMID 32877691]; RNF113A (BioGRID) [PMID 35819319]; RNF2 (BioGRID) [PMID 24457600].
MRPS22 interacts with RPL6 (IntAct/BioGRID) [PMID 26186194, 28514442]; RPS6 (IntAct/BioGRID) [PMID 29568061]; RPS6KB2 (BioGRID) [PMID 25324306]; RPS8 (BioGRID) [PMID 26186194]; RPS9 (BioGRID) [PMID 33961781]; RPUSD3 (BioGRID) [PMID 32877691]; RPUSD4 (BioGRID) [PMID 32877691]; RUFY1 (BioGRID) [PMID 36282215]; RUVBL1 (BioGRID) [PMID 35831314]; SCO1 (IntAct/BioGRID) [PMID 29568061]; SHD (IntAct/BioGRID) [PMID 25814554]; SHMT2 (BioGRID) [PMID 22658674]; SIRT4 (IntAct) [PMID 25525879]; SLC25A12 (BioGRID) [PMID 32877691]; SLC25A51 (BioGRID) [PMID 32877691]; SLIRP (BioGRID) [PMID 32877691]; SMURF1 (BioGRID) [PMID 23184937, 34662580]; SMURF2 (BioGRID) [PMID 23973329]; SNCA (IntAct/BioGRID) [PMID 31980649]; SNRNP70 (IntAct/BioGRID) [PMID 28514442, 29802200, 33961781]; SNRPB (BioGRID) [PMID 35271311]; SOX15 (IntAct/BioGRID) [PMID 35140242]; SOX2 (IntAct/BioGRID) [PMID 23667531, 34732716, 35140242]; SQSTM1 (BioGRID) [PMID 30581152]; SRC (IntAct/BioGRID) [PMID 31980649].
MRPS22 interacts with SRP14 (BioGRID) [PMID 33961781]; SRSF3 (BioGRID) [PMID 33961781]; SRSF5 (BioGRID) [PMID 33961781]; SSBP1 (BioGRID) [PMID 32877691]; SURF1 (BioGRID) [PMID 32877691]; TACO1 (BioGRID) [PMID 32877691]; TARDBP (BioGRID) [PMID 20020773]; TBC1D32 (BioGRID) [PMID 32060556]; TBRG4 (BioGRID) [PMID 32877691]; TCF7L2 (IntAct/BioGRID) [PMID 30833792]; TEFM (BioGRID) [PMID 32877691]; TFAM (IntAct/BioGRID) [PMID 22453275, 32877691]; TGOLN2 (BioGRID) [PMID 35696571]; TIMM29 (BioGRID) [PMID 32877691]; TLX1 (IntAct/BioGRID) [PMID 35140242]; TLX2 (IntAct/BioGRID) [PMID 35140242]; TLX3 (IntAct/BioGRID) [PMID 35140242]; TMEM126A (BioGRID) [PMID 22939629]; TMEM70 (BioGRID) [PMID 32877691]; TP53 (IntAct/BioGRID) [PMID 22653443, 23443559]; TRA2A (IntAct/BioGRID) [PMID 26186194, 28514442, 33961781]; TRAP1 (BioGRID) [PMID 34079125]; TRIM14 (BioGRID) [PMID 29053956]; TRIM28 (BioGRID) [PMID 29955894]; TRIM31 (BioGRID) [PMID 34650049].
MRPS22 interacts with TRIM67 (BioGRID) [PMID 36215168]; TRMT10B (BioGRID) [PMID 26186194]; TRMT61B (IntAct/BioGRID) [PMID 29568061]; TRUB2 (BioGRID) [PMID 32877691]; TSFM (BioGRID) [PMID 32877691]; TUFM (BioGRID) [PMID 32877691]; UBC (BioGRID) [PMID 16196087]; UBL4A (BioGRID) [PMID 23246001]; UFL1 (BioGRID) [PMID 32807901]; USP15 (BioGRID) [PMID 33378683]; VARS1 (BioGRID) [PMID 35831314]; VIRMA (BioGRID) [PMID 29507755]; VWA8 (BioGRID) [PMID 32877691]; XRN2 (BioGRID) [PMID 29395067]; YBX1 (IntAct/BioGRID) [PMID 22118625, 33961781, 35271311]; YBX2 (BioGRID) [PMID 33961781]; ZBTB2 (BioGRID) [PMID 33301849]; ZC3H18 (BioGRID) [PMID 29298432]; ZC3H3 (BioGRID) [PMID 26186194]; ZC3HAV1 (BioGRID) [PMID 29395067]; ZNF17 (BioGRID) [PMID 33961781]; ZNF707 (BioGRID) [PMID 26186194]; ZRANB1 (BioGRID) [PMID 35944360].
MRPS22 is in a complex with AURKAIP1 (IntAct) [PMID 14681455, 25838379, 26789594, 27023846]; CHCHD1 (IntAct) [PMID 14681455, 25838379, 26789594, 27023846]; DAP3 (IntAct/CORUM) [PMID 14681386, 14681455, 25838379, 26789594, 27023846]; KGD4 (CORUM) [PMID 14681386]; LACTB (CORUM) [PMID 14681386]; MRPL1 (CORUM) [PMID 14681386]; MRPL10 (CORUM) [PMID 14681386]; MRPL11 (CORUM) [PMID 14681386]; MRPL12 (CORUM) [PMID 14681386]; MRPL13 (CORUM) [PMID 14681386]; MRPL14 (CORUM) [PMID 14681386]; MRPL15 (CORUM) [PMID 14681386]; MRPL16 (CORUM) [PMID 14681386]; MRPL17 (CORUM) [PMID 14681386]; MRPL18 (CORUM) [PMID 14681386]; MRPL19 (CORUM) [PMID 14681386]; MRPL2 (CORUM) [PMID 14681386]; MRPL20 (CORUM) [PMID 14681386]; MRPL21 (CORUM) [PMID 14681386]; MRPL22 (CORUM) [PMID 14681386]; MRPL23 (CORUM) [PMID 14681386]; MRPL24 (CORUM) [PMID 14681386]; MRPL27 (CORUM) [PMID 14681386]; MRPL28 (CORUM) [PMID 14681386]; MRPL3 (CORUM) [PMID 14681386].
MRPS22 is in a complex with MRPL30 (CORUM) [PMID 14681386]; MRPL32 (CORUM) [PMID 14681386]; MRPL33 (CORUM) [PMID 14681386]; MRPL34 (CORUM) [PMID 14681386]; MRPL35 (CORUM) [PMID 14681386]; MRPL36 (CORUM) [PMID 14681386]; MRPL37 (CORUM) [PMID 14681386]; MRPL38 (CORUM) [PMID 14681386]; MRPL39 (CORUM) [PMID 14681386]; MRPL4 (CORUM) [PMID 14681386]; MRPL40 (CORUM) [PMID 14681386]; MRPL41 (CORUM) [PMID 14681386]; MRPL42 (CORUM) [PMID 14681386]; MRPL43 (CORUM) [PMID 14681386]; MRPL44 (CORUM) [PMID 14681386]; MRPL45 (CORUM) [PMID 14681386]; MRPL46 (CORUM) [PMID 14681386]; MRPL47 (CORUM) [PMID 14681386]; MRPL48 (CORUM) [PMID 14681386]; MRPL49 (CORUM) [PMID 14681386]; MRPL50 (CORUM) [PMID 14681386]; MRPL51 (CORUM) [PMID 14681386]; MRPL52 (CORUM) [PMID 14681386]; MRPL53 (CORUM) [PMID 14681386]; MRPL54 (CORUM) [PMID 14681386].
MRPS22 is in a complex with MRPL55 (CORUM) [PMID 14681386]; MRPL9 (CORUM) [PMID 14681386]; MRPS10 (IntAct/CORUM) [PMID 14681386, 14681455, 25838379, 26789594, 27023846]; MRPS11 (IntAct/CORUM) [PMID 14681386, 14681455, 25838379, 26789594, 27023846]; MRPS12 (IntAct/CORUM) [PMID 14681386, 14681455, 25838379, 26789594, 27023846]; MRPS14 (IntAct/CORUM) [PMID 14681386, 14681455, 25838379, 26789594, 27023846]; MRPS15 (IntAct/CORUM) [PMID 14681386, 14681455, 25838379, 26789594, 27023846]; MRPS16 (IntAct/CORUM) [PMID 14681386, 14681455, 25838379, 26789594, 27023846]; MRPS17 (IntAct/CORUM) [PMID 14681386, 14681455, 25838379, 26789594, 27023846]; MRPS18A (CORUM) [PMID 14681386]; MRPS18B (IntAct/CORUM) [PMID 14681386, 14681455, 25838379, 26789594, 27023846]; MRPS18C (IntAct/CORUM) [PMID 14681386, 14681455, 25838379, 26789594, 27023846]; MRPS2 (IntAct/CORUM) [PMID 14681386, 14681455, 25838379, 26789594, 27023846]; MRPS21 (IntAct/CORUM) [PMID 14681386, 14681455, 25838379, 26789594, 27023846]; MRPS23 (IntAct/CORUM) [PMID 14681386, 14681455, 25838379, 26789594, 27023846]; MRPS24 (IntAct/CORUM) [PMID 14681386, 14681455, 25838379, 26789594, 27023846]; MRPS25 (IntAct/CORUM) [PMID 14681386, 14681455, 25838379, 26789594, 27023846]; MRPS26 (IntAct/CORUM) [PMID 14681386, 14681455, 25838379, 26789594, 27023846]; MRPS27 (IntAct/CORUM) [PMID 14681386, 14681455, 25838379, 26789594, 27023846]; MRPS28 (IntAct/CORUM) [PMID 14681386, 14681455, 25838379, 26789594, 27023846]; MRPS30 (CORUM) [PMID 14681386]; MRPS31 (IntAct/CORUM) [PMID 14681386, 14681455, 25838379, 26789594, 27023846]; MRPS33 (IntAct/CORUM) [PMID 14681386, 14681455, 25838379, 26789594, 27023846]; MRPS34 (IntAct/CORUM) [PMID 14681386, 14681455, 25838379, 26789594, 27023846]; MRPS35 (IntAct/CORUM) [PMID 14681386, 14681455, 25838379, 26789594, 27023846].
MRPS22 is in a complex with MRPS5 (IntAct/CORUM) [PMID 14681386, 14681455, 25838379, 26789594, 27023846]; MRPS6 (IntAct/CORUM) [PMID 14681386, 14681455, 25838379, 26789594, 27023846]; MRPS7 (IntAct/CORUM) [PMID 14681386, 14681455, 25838379, 26789594, 27023846]; MRPS9 (IntAct/CORUM) [PMID 14681386, 14681455, 25838379, 26789594, 27023846]; PTCD3 (IntAct) [PMID 14681455, 25838379, 26789594, 27023846].